# ERGOTAMINE

Organism: Homo sapiens
Source: Harmonizome dataset DGIdb Drug Targets 2026
Set type: drug
Association: protein-drug associations by data aggregation and curation
Measurement: association by data aggregation

A peptide ergot alkaloid that is dihydroergotamine in which a double bond replaces the single bond between positions 9 and 10. (Chemical Entities of Biological Interest Ontology, CHEBI_64318)

Genes (10):
- HTR5A (5-hydroxytryptamine receptor 5A)
- HTR1D (5-hydroxytryptamine receptor 1D)
- HTR1F (5-hydroxytryptamine receptor 1F)
- HTR1E (5-hydroxytryptamine receptor 1E)
- HTR1B (5-hydroxytryptamine receptor 1B)
- HTR6 (5-hydroxytryptamine receptor 6)
- ADRA1D (adrenoceptor alpha 1D)
- HTR2B (5-hydroxytryptamine receptor 2B)
- HTR2C (5-hydroxytryptamine receptor 2C)
- HTR2A (5-hydroxytryptamine receptor 2A)

Link: https://dgidb.org/results?searchType=drug&searchTerms=ERGOTAMINE
